# sensory neuron axon guidance

Organism: Rattus norvegicus
Source: Gene Ontology annotations
Aspect: biological process
Evidence codes: IEA electronic annotation; ISO sequence orthology

The process in which the migration of an axon growth cone of a sensory neuron is directed to a specific target site in response to a combination of attractive and repulsive cues. A sensory neuron is an afferent neuron conveying sensory impulses.

Genes annotated directly (3):
- Gbx1 (gastrulation brain homeobox 1): acts upstream of or within, ISO
- Nrp1 (neuropilin 1): involved in, IEA; ISO
- Nrp2 (neuropilin 2): involved in, ISO

Identifier: GO:0097374
Parent terms: is a axon guidance
